microRNA set: ANKRD44-IT1
Species: Homo sapiens
Database: miEAA, NPInter mature

microRNAs (1):
hsa-miR-106a-3p
